Disease: Achondroplastic Dwarfism
Species: Homo sapiens
Database: Rat Genome Database disease ontology annotations
Identifier: DOID:9008166
Parent terms: is a achondroplasia
Evidence codes: IAGP association of genotype and phenotype

Genes annotated directly (1):
- FGFR3 (fibroblast growth factor receptor 3): IAGP from ClinVar PMID:10; IAGP from ClinVar PMID:10053006; IAGP from ClinVar PMID:10215410; 5 more
